Organism: Homo sapiens
Source: Human Phenotype Ontology gene annotations

Genes with this phenotype in their diseases (3):
- ACP5 (acid phosphatase 5, tartrate resistant): Spondyloenchondrodysplasia with immune dysregulation (OMIM:607944, 3/4)
- COL2A1 (collagen type II alpha 1 chain): Spondylometaphyseal dysplasia, Schmidt type (ORPHA:93316, frequent)
- WDR19 (WD repeat domain 19): asphyxiating thoracic dystrophy 5 (OMIM:614376, 1/1)

Phenotype: Short iliac bones
Underdevelopment of the iliac bones.
Identifier: HP:0100866
Synonyms: Short pelvis bones
Parent terms: is a Hypoplastic ilia
